# endophthalmitis

Organism: Homo sapiens
Source: Alliance of Genome Resources disease annotations
Evidence codes: IEA electronic annotation

A globe disease that is characterized by inflammation of the inside of the eye.

Associated genes (5):
- SLPI (secretory leukocyte peptidase inhibitor): marker via orthology, IEA based on Slpi (Rno)
- IFNG (interferon gamma): marker via orthology, IEA based on Ifng (Rno)
- IL1B (interleukin 1 beta): marker via orthology, IEA based on Il1b (Rno)
- FAS (Fas cell surface death receptor): marker via orthology, IEA based on Fas (Rno)
- TNF (tumor necrosis factor): marker via orthology, IEA based on Tnf (Rno)

Identifier: DOID:4692
Synonyms: endophthalmitides; infectious endophthalmitis; ophthalmia; ophthalmias
Parent terms: is a globe disease; is a Eye Infections
